Ventricular cell, Heart
Homo sapiens, CellMarker 2.0

Papers: Expression dynamics of HAND1/2 in in vitro human cardiomyocyte differentiation. Stem cell reports 2021 (PMID 34297940)
Tissue: Heart
Condition: normal

Marker genes (2):
- IRX4 (iroquois homeobox 4): experiment (PMID 34297940)
- MYL2 (myosin light chain 2): experiment (PMID 34297940)
